Nociceptive Pain
Mus musculus, Rat Genome Database disease ontology annotations

Dull or sharp aching pain caused by stimulated NOCICEPTORS due to tissue injury, inflammation or diseases. It can be divided into somatic or tissue pain and VISCERAL PAIN.

Identifier: DOID:9001048
Synonyms: Nociceptive Pains; Somatic Pain; Somatic Pains; Tissue Pain; Tissue Pains
Parent terms: is a Pain
Child terms with annotated genes: Visceral Pain (6)
Evidence codes: IDA direct assay; IEP expression pattern; IMP mutant phenotype; ISO sequence orthology

Genes annotated directly (9):
- Trpa1 (transient receptor potential cation channel, subfamily A, member 1): ISO PMID:23099257
- Pdyn (prodynorphin): ISO PMID:25663984
- Pomc (pro-opiomelanocortin-alpha): IEP PMID:21380811
- Fos (Fos proto-oncogene, AP-1 transcription factor subunit): treatment, ISO PMID:21107265
- Ptgis (prostaglandin I2 (prostacyclin) synthase): ameliorates, IMP PMID:26611322
- Grm8 (glutamate receptor, metabotropic 8): IDA PMID:17113112
- Trpv1 (transient receptor potential cation channel, subfamily V, member 1): ISO PMID:23099257
- Vip (vasoactive intestinal polypeptide): ISO PMID:19467283
- Ptger4 (prostaglandin E receptor 4 (subtype EP4)): ISO PMID:21371033

Further genes annotated to more specific terms (6):
Gch1 Ephb2 Adra2a Trpc4 Bdnf Penk
